excitatory extracellular ligand-gated monoatomic ion channel activity
Mus musculus, Gene Ontology annotations

Enables the transmembrane transfer of an ion by a channel that opens when a specific extracellular ligand has been bound by the channel complex or one of its constituent parts, where channel opening contributes to an increase in membrane potential.

Identifier: GO:0005231
Parent terms: is a extracellular ligand-gated monoatomic ion channel activity
Child terms with annotated genes: extracellularly ATP-gated monoatomic cation channel activity (7); extracellularly glutamate-gated ion channel activity (7); extracellularly glycine-gated ion channel activity (6); acetylcholine-gated monoatomic cation-selective channel activity (16)
Aspect: molecular function
Evidence codes: IBA biological aspect of ancestor; ISO sequence orthology; ISS sequence or structural similarity

Genes annotated directly (1):
- Trpv1 (transient receptor potential cation channel, subfamily V, member 1): enables, ISS; ISO

Genes annotated directly: enables, IBA (5):
- Glra1 (glycine receptor, alpha 1 subunit)
- Glra2 (glycine receptor, alpha 2 subunit)
- Glra3 (glycine receptor, alpha 3 subunit)
- Glra4 (glycine receptor, alpha 4 subunit)
- Glrb (glycine receptor, beta subunit)

Further genes annotated to more specific terms (31):
Chrnb4, Grin2a, P2rx5, Chrna7, Chrna2, Chrne, Chrm5, Chrna6, Chrnb3, Gria2, Chrna9, P2rx2, P2rx3, Grik1, P2rx7, Slc1a7, Chrna1, Chrnb2, P2rx1, Chrnb1, Chrna3, Chrna10, Chrna4, Chrnd, P2rx4,
Chrng, P2rx6, Chrna5, Grin2b, Grik2, Slc17a7
